Disease: ectodermal dysplasia 11A, hypohidrotic/hair/tooth type, autosomal dominant
Species: Homo sapiens
Database: GenCC gene-disease validity submissions
Identifier: MONDO:0013982

Genes (1):
- EDARADD (EDAR associated via death domain): moderate (semidominant, Ambry Genetics); moderate (autosomal dominant, Ambry Genetics); strong (autosomal dominant, Labcorp Genetics (formerly Invitae)) PMID:11780064 PMID:17354266
